microRNA set: carbamoyl phosphate biosynthetic process (GO:0070409)
Species: Mus musculus
Database: miEAA, GO Annotations indirect mature

microRNAs (1):
- mmu-miR-501-3p
